Organism: Homo sapiens
Source: MSigDB 2026.2.Hs, Human Phenotype Ontology

Members (852):
AARS1, AASS, ABCC6, ABCD3, ABL1, ACTA1, ACTA2, ACTB, ACTN2, ADA2, ADAM22, ADAMTS15, ADARB1, ADAT3, ADNP, ADSS1, AEBP1, AFF4, AFG2B, AGRN, AHDC1, AIFM1, ALDH6A1, ALG14, ALG2,
ALG3, ALPK3, AMER1, AMOTL1, ANAPC7, ANK1, ANKRD11, ANO1, ANOS1, ANTXR1, AP1G1, AP1S2, AP4B1, AP4E1, AP4M1, AP4S1, APC, ARCN1, ARHGEF2, ARID1A, ARID1B, ARID2, ARL6, ARMC9, ARX,
ASH1L, ASPH, ASPM, ASXL3, ATAD1, ATG7, ATN1, ATP6V0A2, ATP6V1A, ATP6V1B2, ATP6V1E1, ATP7A, ATP9A, ATR, ATRX, B3GALT6, BAP1, BBIP1, BBS1, BBS10, BBS12, BBS2, BBS4, BBS5, BBS7,
BBS9, BCL11A, BCOR, BCR, BGN, BICRA, BIN1, BLNK, BLTP1, BMP2, BMP4, BMPR1A, BRAF, BRAT1, BRCA1, BRCA2, BRD4, BRIP1, BRPF1, CA2, CACHD1, CACNA1S, CACNA2D1, CAMSAP1, CAMTA1,
CARS1, CASK, CBL, CBS, CCDC22, CCDC28B, CCDC47, CD79A, CD79B, CD96, CDC45, CDC6, CDH11, CDH2, CDK10, CDK19, CDON, CDT1, CEP152, CEP19, CEP290, CEP295, CFAP418, CFL2, CHAMP1,
CHD3, CHD6, CHKA, CHRNA1, CHRNB1, CHRND, CHRNE, CHRNG, CHST14, CHST3, CIROZ, CLCF1, CLCN3, CLP1, CLTC, CNOT1, CNTN1, CNTNAP1, CNTNAP2, COG1, COG5, COL11A1, COL12A1, COL13A1, COL1A2,
COL2A1, COL3A1, COL5A1, COL6A1, COL6A2, COL9A1, COL9A2, COL9A3, COLEC11, COLQ, COPB1, COX10, COX14, COX15, COX6A2, COX6B1, CPLANE1, CPSF3, CPT2, CREBBP, CRELD1, CRIPTO, CRKL, CRLF1, CSNK2A1,
CTBP1, CTNNB1, CTNND2, CTSK, CTU2, CUL4B, DBH, DBR1, DCHS1, DDHD2, DDR2, DDX11, DDX3X, DDX59, DDX6, DEAF1, DHPS, DHRS3, DHX30, DIS3L2, DISP1, DLG3, DLK1, DLL1, DMXL2,
DOCK3, DONSON, DOT1L, DPAGT1, DPH5, DPM1, DPM2, DPYD, DPYSL5, DSE, DST, DVL1, DVL3, EBF3, EBP, ECM1, EDEM3, EEF1A2, EEFSEC, EFEMP1, EFEMP2, EFL1, EFNB1, EIF2AK3, EIF4A3,
ELN, EMILIN1, EP300, EPG5, ERCC2, ERCC3, ERCC4, ERI1, ERLIN2, ERMARD, ESAM, ESCO2, EXOC7, EXOSC9, EYA1, FAAP100, FAM149B1, FAM20C, FANCA, FANCB, FANCC, FANCD2, FANCE, FANCF, FANCG,
FANCI, FANCL, FANCM, FARSB, FASTKD2, FAT4, FBN1, FBN2, FBXL3, FBXO11, FBXO28, FDXR, FGD1, FGF8, FGFR1, FGFR2, FGFR3, FH, FIG4, FILIP1, FLCN, FLNA, FLNB, FLVCR1, FN1,
FOXE3, FOXH1, FOXL2, FOXP2, FRA10AC1, FRAS1, FREM2, FRMPD4, FUT8, FZD2, G6PC3, GABRA3, GAS1, GATA1, GATA4, GATAD2B, GBA1, GEMIN4, GFPT1, GIPC1, GJA1, GJA5, GJA8, GLE1, GLI2,
GMNN, GMPPB, GNB1, GNB2, GNE, GNPAT, GPC3, GPC4, GPT2, GRB10, GRIP1, GSC, GTF2E2, GTF2H5, GTF3C3, GUK1, H19, H4C5, HACD1, HBA1, HBA2, HDAC8, HEATR3, HECW2, HERC1,
HEY2, HIVEP2, HMGCS1, HNRNPH1, HNRNPH2, HNRNPK, HNRNPU, HOXB1, HPDL, HPGD, HRAS, HSD17B4, HSPA9, HSPG2, HUWE1, HYMAI, HYOU1, IBA57, IER3IP1, IFT122, IFT140, IFT172, IFT27, IFT74, IGBP1,
IGF1R, IGF2, IGHM, IGLL1, IL11RA, IL6ST, INPP4A, INSR, INTU, IPO8, IRX5, ITGA7, ITPR1, JKAMP, KANSL1, KBTBD13, KCNH1, KCNJ2, KCNJ5, KCNJ6, KCNK3, KCNK9, KCNN3, KDM5C, KDM6A,
KIAA0753, KICS2, KIF26A, KIF7, KLHL41, KLHL7, KMT2A, KMT2B, KMT2D, KPTN, KRAS, L1CAM, LAGE3, LAMB2, LETM1, LGI4, LMBRD1, LMNA, LMOD3, LOX, LOXL3, LRP12, LRP4, LRRC7, LRRC8A,
LTBP1, LTBP2, LZTFL1, LZTR1, MAD2L2, MADD, MAMLD1, MAN2C1, MAP1B, MAP2K1, MAP2K2, MAP3K20, MAP3K7, MAPK1, MAPKAPK5, MARS1, MAT2A, MAU2, MCCC1, MCM3AP, MDGA2, MECP2, MED12, MED12L, MED13L,
MED16, MED25, MEG3, MEGF10, MEGF8, MESD, MFAP5, MID1, MKKS, MKS1, MN1, MOGS, MPLKIP, MRAS, MRPL12, MSL2, MSTO1, MT-TE, MT-TN, MT-TS1, MTM1, MTX2, MUSK, MYBPC1, MYCN,
MYH11, MYH2, MYH3, MYH7, MYL1, MYL11, MYL2, MYLK, MYMK, MYMX, MYO18B, MYOD1, MYPN, NAA10, NAA60, NALCN, NAV3, NBN, NCDN, NDC1, NDUFA8, NDUFAF6, NEB, NEFL, NEK1,
NEK9, NF1, NFIX, NHS, NIPBL, NKX6-2, NODAL, NONO, NOTCH2, NOTCH2NLC, NOTCH3, NPHP1, NR2F1, NRAS, NRCAM, NSD1, NSDHL, NSRP1, NUP107, NUP188, NUP88, NUTM2B-AS1, OBSL1, OCLN, ODC1,
OFD1, ORC1, ORC4, ORC6, OSGEP, OTUD6B, PAFAH1B1, PAH, PAK3, PALB2, PAN2, PAX7, PCDHGC4, PCGF2, PCLO, PDE6D, PDHX, PDZD8, PEPD, PEX1, PEX10, PEX11B, PEX12, PEX13, PEX14,
PEX16, PEX19, PEX2, PEX26, PEX3, PEX5, PEX6, PGAP2, PGAP3, PGM2L1, PGM3, PHIP, PIEZO2, PIGA, PIGB, PIGH, PIGL, PIGN, PIGO, PIGT, PIGU, PIGV, PIGW, PIGY, PIK3CA,
PIK3CD, PIK3R1, PLAA, PLAGL1, PLCH1, PLOD1, PLXND1, PMM2, POGZ, POLR1A, POLR1B, POLR1C, POLR1D, POLR2A, POLRMT, POR, PPP1CB, PPP1R21, PPP2CA, PPP2R5C, PPP2R5D, PQBP1, PRDM5, PRKG1, PRMT7,
PRPS1, PSAT1, PSMD12, PTCH1, PTDSS1, PTEN, PTH1R, PTPMT1, PTPN11, PTPN14, PUM1, PURA, PUS1, PUS7, PYCR1, PYCR2, PYROXD1, QARS1, QRICH1, RAB18, RAB23, RAB3GAP1, RAB3GAP2, RAD21, RAD51,
RAD51C, RAF1, RAI1, RAP1B, RAPSN, RASA2, RBM10, RBSN, RCC1, RECQL4, REEP1, REL, RERE, RET, REV3L, RFWD3, RFX7, RILPL1, RIN2, RIT1, RNASEH1, RNF113A, RNU2-2, RNU4-2, RNU5B-1,
RPL11, RPL15, RPL17, RPL18, RPL26, RPL27, RPL31, RPL35, RPL35A, RPL5, RPL8, RPL9, RPS10, RPS15A, RPS17, RPS19, RPS20, RPS23, RPS24, RPS26, RPS27, RPS28, RPS29, RPS6KA3, RPS7,
RRAS, RRAS2, RRM2B, RTL1, RUNX2, RUSC2, RYR1, RYR3, SATB2, SC5D, SCAF4, SCAPER, SCARF2, SCLT1, SCN4A, SCNM1, SCO1, SCO2, SDCCAG8, SEC23A, SEC24D, SEC31A, SEL1L, SELENON, SEMA5A,
SET, SETBP1, SETD5, SH3PXD2B, SHANK3, SHH, SHOC2, SHOX, SIAH1, SIK3, SIN3A, SIX1, SIX3, SKI, SLC10A7, SLC12A6, SLC17A5, SLC25A12, SLC25A24, SLC26A2, SLC2A10, SLC35A2, SLC39A13, SLC6A1, SLC6A11,
SLC6A17, SLCO2A1, SLF2, SLX4, SMAD2, SMAD3, SMAD4, SMARCA2, SMARCB1, SMARCD1, SMC1A, SMC3, SMC5, SMCHD1, SMG9, SMOC1, SMS, SNIP1, SNRPB, SNRPN, SNX14, SON, SOS1, SOS2, SOX11,
SOX6, SOX9, SP7, SPEG, SPEN, SPI1, SPOP, SPOUT1, SPRED1, SPRED2, SPTAN1, SPTBN1, SPTBN4, SRY, STAC3, STAG1, STAG2, STAT3, STIL, SURF1, SYNGAP1, TACO1, TAF1, TAF4, TAF6,
TAOK1, TARS1, TASP1, TBC1D20, TBC1D24, TBC1D32, TBCB, TBCK, TBX1, TBX4, TBX5, TCF3, TCOF1, TCP1, TCTN3, TET3, TFAP2A, TGDS, TGFB2, TGFB3, TGFBR1, TGFBR2, TGIF1, THOC2, THSD4,
TIMM50, TLK2, TMCO1, TMEM216, TMEM231, TNNI2, TNNT1, TNNT3, TOE1, TOGARAM1, TOPORS, TPM2, TPM3, TRIM32, TRIO, TRIP12, TRIP4, TRMU, TRPM3, TRPS1, TSPEAR, TSR2, TTC5, TTC8, TTN,
TUBA4A, TUBB, TUBB3, TWIST1, TWIST2, TWNK, UBA1, UBAP2L, UBE2T, UBE3B, UFC1, UNC13A, UPF3B, USP9X, VAC14, VPS13B, VPS35L, VPS51, WARS2, WASHC5, WBP4, WDPCP, WDR11, WDR35, WDR4,
WDR73, WDR83OS, WLS, WNT5A, WNT7A, WSB2, XPO1, XRCC2, YARS1, YARS2, YWHAE, YY1, ZBTB20, ZBTB24, ZC4H2, ZDHHC9, ZFX, ZIC2, ZMPSTE24, ZMYM2, ZNF292, ZNF341, ZNF469, ZNF668, ZNF699,
ZRSR2, ZSCAN10

Gene list: HP_HIGH_PALATE
High palate. Height of the palate more than 2 SD above the mean (objective) or palatal height at the level of the first permanent molar more than twice the height of the teeth (subjective). [PMID:19125428]
Exact source: HP:0000218
